# basophil activation

Organism: Homo sapiens
Source: Gene Ontology annotations
Aspect: biological process
Evidence codes: IDA direct assay

The change in morphology and behavior of a basophil resulting from exposure to a cytokine, chemokine, soluble factor, or to (at least in mammals) an antigen which the basophil has specifically bound via IgE bound to Fc-epsilonRI receptors.

Genes annotated directly (1):
- PRG3 (proteoglycan 3, pro eosinophil major basic protein 2): involved in, IDA PMID:10318872

Further genes annotated to more specific terms (2):
- KARS1 (lysyl-tRNA synthetase 1)
- ENPP3 (ectonucleotide pyrophosphatase/phosphodiesterase 3)

Identifier: GO:0045575
Parent terms: is a granulocyte activation
Child terms with annotated genes: basophil activation involved in immune response (2)
